protein serine/threonine phosphatase inhibitor activity
Gallus gallus, Gene Ontology annotations

Binds to and stops, prevents or reduces the activity of a serine/threonine protein phosphatase, an enzyme that catalyzes the reaction: protein serine/threonine phosphate + H2O = protein serine/threonine + phosphate.

Identifier: GO:0004865
Parent terms: is a protein phosphatase inhibitor activity
Aspect: molecular function
Evidence codes: IBA biological aspect of ancestor; IEA electronic annotation; ISS sequence or structural similarity

Genes annotated directly (7):
- PABIR2 (family with sequence similarity 122A): enables, IEA; IBA
- PPP4R4 (protein phosphatase 4 regulatory subunit 4): enables, IEA
- PPP1R14C (protein phosphatase 1 regulatory inhibitor subunit 14C): enables, IBA; IEA
- PPP1R8 (protein phosphatase 1 regulatory subunit 8): enables, IBA
- PABIR1 (PABIR family member 3): enables, IEA; ISS; IBA
- MYOZ1 (myozenin 1): enables, IEA
- PPP1R14D (protein phosphatase 1 regulatory inhibitor subunit 14D): enables, IBA; IEA
